Organism: Homo sapiens
Source: Harmonizome dataset DisGeNET Gene-Disease Associations
Set type: disease
Association: gene-disease associations curated from genetic association studies
Measurement: genetic association by data aggregation from genome-wide association and other genetic association studies

Genes (11):
- AGGF1 (angiogenic factor with G-patch and FHA domains 1)
- AKT1 (AKT serine/threonine kinase 1)
- DKK1 (dickkopf Wnt signaling pathway inhibitor 1)
- IGF2 (insulin like growth factor 2)
- IKBKG (inhibitor of nuclear factor kappa B kinase regulatory subunit gamma)
- LMX1B (LIM homeobox transcription factor 1 beta)
- PIK3CA (phosphatidylinositol-4,5-bisphosphate 3-kinase catalytic subunit alpha)
- RASA1 (RAS p21 protein activator 1)
- ROGDI (rogdi atypical leucine zipper)
- SMOC1 (SPARC related modular calcium binding 1)
- SOST (sclerostin)

Gene set: Klippel-Trenaunay-Weber Syndrome
Link: https://www.disgenet.org/browser/0/1/0/C0022739
